Organism: Homo sapiens
Source: SMPDB, Enrichment Map gene sets

Genes (8):
GNGT1, MYL3, GNB1, PRKACB, MYLK, PTGIR, GNAS, ADCY2

Pathway: Intracellular Signalling Through Prostacyclin Receptor and Prostacyclin
Identifier: SMP0000354
